Gene set: clomipramine CTD 00005687
Species: Homo sapiens
Database: Enrichr library DSigDB
Set type: genes related to a drug: targets, kinase assay hits, perturbation signatures and literature links
Resource: http://tanlab.ucdenver.edu/DSigDB/DSigDBv1.0/

Genes (42):
- AP1S1 (adaptor related protein complex 1 subunit sigma 1)
- ASNS (asparagine synthetase (glutamine-hydrolyzing))
- CASP3 (caspase 3)
- CASP7 (caspase 7)
- CAT (catalase)
- CYP1A2 (cytochrome P450 family 1 subfamily A member 2)
- CYP2D6 (cytochrome P450 family 2 subfamily D member 6 (gene/pseudogene))
- DEPP1 (DEPP autophagy regulator 1)
- DRD1 (dopamine receptor D1)
- FABP1 (fatty acid binding protein 1)
- FNDC4 (fibronectin type III domain containing 4)
- GDPD3 (glycerophosphodiester phosphodiesterase domain containing 3)
- GSTP1 (glutathione S-transferase pi 1)
- HMGCS1 (3-hydroxy-3-methylglutaryl-CoA synthase 1)
- HPN (hepsin)
- HTR2C (5-hydroxytryptamine receptor 2C)
- IL1A (interleukin 1 alpha)
- IL6 (interleukin 6)
- INHBE (inhibin subunit beta E)
- KCNH2 (potassium voltage-gated channel subfamily H member 2)
- LSS (lanosterol synthase)
- NR0B2 (nuclear receptor subfamily 0 group B member 2)
- NR1H4 (nuclear receptor subfamily 1 group H member 4)
- NUPR1 (nuclear protein 1, transcriptional regulator)
- PARP1 (poly(ADP-ribose) polymerase 1)
- PHYH (phytanoyl-CoA 2-hydroxylase)
- PPARD (peroxisome proliferator activated receptor delta)
- PPARG (peroxisome proliferator activated receptor gamma)
- PRL (prolactin)
- PROC (protein C, inactivator of coagulation factors Va and VIIIa)
- SCD (stearoyl-CoA desaturase)
- SERPINA3 (serpin family A member 3)
- SLC22A2 (solute carrier family 22 member 2)
- SLC2A3 (solute carrier family 2 member 3)
- SLC6A4 (solute carrier family 6 member 4)
- SREBF1 (sterol regulatory element binding transcription factor 1)
- SREBF2 (sterol regulatory element binding transcription factor 2)
- TAGLN (transgelin)
- TDP1 (tyrosyl-DNA phosphodiesterase 1)
- TNF (tumor necrosis factor)
- TP53 (tumor protein p53)
- WIPI1 (WD repeat domain, phosphoinositide interacting 1)
